Organism: Danio rerio
Source: Alliance of Genome Resources disease annotations
Further genes annotated only to more specific terms: 716
Evidence codes: IEA electronic annotation

Associated genes (33):
- acsl1a (acyl-CoA synthetase long chain family member 1a): marker via orthology, IEA based on Acsl1 (Rno)
- acsl1b (acyl-CoA synthetase long chain family member 1b): marker via orthology, IEA based on Acsl1 (Rno)
- admb (adrenomedullin b): marker via orthology, IEA based on Adm (Rno)
- avp (arginine vasopressin): marker via orthology, IEA based on Oxt (Rno)
- bdnf (brain derived neurotrophic factor): marker via orthology, IEA based on Bdnf (Rno)
- col1a1a (collagen, type I, alpha 1a): marker via orthology, IEA based on Col1a1 (Rno)
- col1a1b (collagen, type I, alpha 1b): marker via orthology, IEA based on Col1a1 (Rno)
- col1a2 (collagen, type I, alpha 2): marker via orthology, IEA based on Col1a2 (Rno)
- gip (gastric inhibitory polypeptide): marker via orthology, IEA based on Gip (Rno)
- hp (haptoglobin): marker via orthology, IEA based on Hp (Rno)
- nefla (neurofilament light chain a): marker via orthology, IEA based on Nefl (Rno)
- neflb (neurofilament light chain b): marker via orthology, IEA based on Nefl (Rno)
- nefmb (neurofilament medium chain b): marker via orthology, IEA based on Nefm (Rno)
- nphs1 (NPHS1 adhesion molecule, nephrin): marker via orthology, IEA based on Nphs1 (Rno)
- nphs2 (NPHS2 stomatin family member, podocin): marker via orthology, IEA based on Nphs2 (Rno)
- oxt (oxytocin): marker via orthology, IEA based on Oxt (Rno)
- oxtra (oxytocin receptor a): marker via orthology, IEA based on Oxtr (Rno)
- oxtrb (oxytocin receptor b): marker via orthology, IEA based on Oxtr (Rno)
- ramp2 (receptor (G protein-coupled) activity modifying protein 2): marker via orthology, IEA based on Ramp2 (Rno)
- si (sucrase-isomaltase): marker via orthology, IEA based on Si (Rno)
- tfr1a (transferrin receptor 1a): marker via orthology, IEA based on Tfrc (Rno)
- tfr1b (transferrin receptor 1b): marker via orthology, IEA based on Tfrc (Rno)
- ugt1a4 (UDP glucuronosyltransferase 1 family, polypeptide A4): marker via orthology, IEA based on Ugt1a1 (Rno)
- ugt1a5 (UDP glucuronosyltransferase 1 family, polypeptide A5): marker via orthology, IEA based on Ugt1a1 (Rno)
- ugt1a7 (UDP glucuronosyltransferase 1 family, polypeptide A7): marker via orthology, IEA based on Ugt1a1 (Rno)
- ugt1b1 (UDP glucuronosyltransferase 1 family, polypeptide B1): marker via orthology, IEA based on Ugt1a1 (Rno)
- ugt1b2 (UDP glucuronosyltransferase 1 family, polypeptide B2): marker via orthology, IEA based on Ugt1a1 (Rno)
- ugt1b3 (UDP glucuronosyltransferase 1 family, polypeptide B3): marker via orthology, IEA based on Ugt1a1 (Rno)
- ugt1b4 (UDP glucuronosyltransferase 1 family, polypeptide B4): marker via orthology, IEA based on Ugt1a1 (Rno)
- ugt1b5 (UDP glucuronosyltransferase 1 family, polypeptide B5): marker via orthology, IEA based on Ugt1a1 (Rno)
- ugt1b7 (UDP glucuronosyltransferase 1 family, polypeptide B7): marker via orthology, IEA based on Ugt1a1 (Rno)
- zeb2a (zinc finger E-box binding homeobox 2a): marker via orthology, IEA based on Zeb2 (Rno)
- zeb2b (zinc finger E-box binding homeobox 2b): marker via orthology, IEA based on Zeb2 (Rno)

Disease: nutrition disease
An acquired metabolic disease that is characterized by an insufficient intake of food or of certain nutrients, by an inability of the body to absorb and use nutrients, or by overconsumption of certain foods.
Identifier: DOID:374
Synonyms: Nutritional Disorder; nutritional disorders; Nutrition Disorder; nutrition disorders
Parent terms: is a acquired metabolic disease; is a Nutritional and Metabolic Diseases
Child terms with annotated genes: overnutrition (600); Infant Nutrition Disorders (3); Malnutrition (178)
